Set: Acute Post-Streptococcal Glomerulonephritis
Species: Homo sapiens
Database: Harmonizome dataset DisGeNET Gene-Disease Associations
Link: https://www.disgenet.org/browser/0/1/0/C0403414
Set type: disease
Association: gene-disease associations curated from genetic association studies
Measurement: genetic association by data aggregation from genome-wide association and other genetic association studies

Genes (7):
- GAPDH (glyceraldehyde-3-phosphate dehydrogenase)
- HLA-A (major histocompatibility complex, class I, A)
- MBL2 (mannose binding lectin 2)
- MYOM2 (myomesin 2)
- PRG4 (proteoglycan 4)
- SKA1 (spindle and kinetochore associated complex subunit 1)
- SKA2 (spindle and kinetochore associated complex subunit 2)
